# Inh L1-5 VIP LINC01013, allen brain

Organism: Homo sapiens
Source: Human Reference Atlas ASCT+B tables
Organ: allen brain
References: Bakken, Trygve E et al. 2021. “Comparative Cellular Analysis of Motor Cortex in Human, Marmoset and Mouse.” Nature 598 (7879): 111–19. https://doi.org/10.1038/s41586-021-03465-8.; https://doi.org/10.1038/s41586-021-03465-8

Gene markers (3):
DACH2, SRGAP1, THSD7B

Located in: Primary motor cortex
